Organism: Homo sapiens
Source: Rat Genome Database disease ontology annotations
Evidence codes: IAGP association of genotype and phenotype; ISO sequence orthology

Genes annotated directly (29):
- BMP1 (bone morphogenetic protein 1): ISO PMID:21889218
- TLR2 (toll like receptor 2): IAGP PMID:28403045
- S100A8 (S100 calcium binding protein A8): ISO PMID:26711468
- LCP1 (lymphocyte cytosolic protein 1): ISO PMID:26711468
- FGF3 (fibroblast growth factor 3): ISO PMID:21889218
- MAPK8 (mitogen-activated protein kinase 8): ISO PMID:21307808
- BMP8A (bone morphogenetic protein 8a): ISO PMID:21889218
- FGFR1 (fibroblast growth factor receptor 1): ISO PMID:21889218
- NLRP12 (NLR family pyrin domain containing 12): IAGP from ClinVar PMID:25741868
- MMP2 (matrix metallopeptidase 2): ISO PMID:21889218
- COL3A1 (collagen type III alpha 1 chain): ISO PMID:10453785
- MMP3 (matrix metallopeptidase 3): ISO PMID:21889218
- TLR7 (toll like receptor 7): sexual dimorphism, IAGP PMID:28403045
- BMP6 (bone morphogenetic protein 6): ISO PMID:21889218
- IL17A (interleukin 17A): disease progression, ISO PMID:27497403
- FN1 (fibronectin 1): ISO PMID:10453785
- DSTN (destrin, actin depolymerizing factor): ISO PMID:26711468
- S100A9 (S100 calcium binding protein A9): ISO PMID:26711468
- FGF10 (fibroblast growth factor 10): ISO PMID:21889218
- BMP7 (bone morphogenetic protein 7): ISO PMID:21889218
- IL22 (interleukin 22): disease progression, ISO PMID:27497403
- CALD1 (caldesmon 1): ISO PMID:26711468
- ARPC4 (actin related protein 2/3 complex subunit 4): ISO PMID:26711468
- MMP9 (matrix metallopeptidase 9): ISO PMID:21889218
- FGF6 (fibroblast growth factor 6): ISO PMID:21889218
- DOCK8 (dedicator of cytokinesis 8): IAGP from ClinVar
- NCF2 (neutrophil cytosolic factor 2): ISO PMID:26711468
- MBL2 (mannose binding lectin 2): susceptibility, IAGP PMID:28403045
- BMP4 (bone morphogenetic protein 4): ISO PMID:21889218

Disease: Acute Otitis Media
Acute inflammation of the MIDDLE EAR including the AUDITORY OSSICLES and the EUSTACHIAN TUBE.
Identifier: DOID:9000955
Parent terms: is a otitis media
